# nuclear RNA surveillance

Organism: Dictyostelium discoideum
Source: Gene Ontology annotations
Aspect: biological process
Evidence codes: IEA electronic annotation

A process that identifies and degrades defective or aberrant RNAs within the nucleus.

Genes annotated directly (1):
- DDB_G0291328 (hypothetical protein): involved in, IEA

Further genes annotated to more specific terms (22):
- capB (hypothetical protein)
- DDB_G0271100 (hypothetical protein)
- DDB_G0271396 (hypothetical protein)
- DDB_G0271832 (hypothetical protein)
- DDB_G0276783 (hypothetical protein)
- DDB_G0279251 (RmlC-like cupin family protein)
- DDB_G0280251 (hypothetical protein)
- DDB_G0280285 (hypothetical protein)
- DDB_G0284053 (hypothetical protein)
- DDB_G0291310 (hypothetical protein)
- DDB_G0292692 (hypothetical protein)
- DDB_G0293614 (hypothetical protein)
- exosc10 (3'-5' exonuclease)
- ints1 (integrator complex subunit 1)
- ints11 (RNA-metabolising metallo-beta-lactamase domain-containing protein)
- ints2 (integrator complex subunit 2)
- ints3 (integrator complex subunit 3)
- ints4 (HEAT repeat-containing protein)
- ints6 (initiation factor eIF-4 gamma middle domain-containing protein)
- ints7 (armadillo-like helical domain-containing protein)
- ints9 (integrator complex subunit 9)
- magoh (mago nashi protein)

Identifier: GO:0071027
Synonyms: nuclear aberrant RNA catabolic process; nuclear RNA quality control
Parent terms: is a RNA surveillance
Child terms with annotated genes: nuclear mRNA surveillance (10); nuclear polyadenylation-dependent rRNA catabolic process (7); nuclear polyadenylation-dependent snoRNA catabolic process (2); nuclear polyadenylation-dependent snRNA catabolic process (2); TRAMP-dependent tRNA surveillance pathway (7); nuclear polyadenylation-dependent CUT catabolic process (2); antisense RNA transcript catabolic process (1); RNA polymerase II transcription initiation surveillance (10)
